Organism: Candida albicans SC5314
Source: Gene Ontology annotations
Aspect: molecular function
Evidence codes: IBA biological aspect of ancestor

Genes annotated directly (1):
- TFS1 (Tfs1p): enables, IBA

Further genes annotated to more specific terms (2):
KEX2, CAALFM_C402340WA

GO term: peptidase inhibitor activity
Binds to and stops, prevents or reduces the activity of a peptidase, any enzyme that catalyzes the hydrolysis peptide bonds.
Identifier: GO:0030414
Parent terms: is a enzyme inhibitor activity; is a peptidase regulator activity
Child terms with annotated genes: endopeptidase inhibitor activity (2)
